Organism: Homo sapiens
Source: ChEA3 tissue library, hematopoietic
Content: genes co-expressed with the factor in samples of this tissue

Co-expressed genes (300):
RP11-479A21.1, RP11-193I22.2, CHIAP3, RP1-305G21.1, GS1-466O4.2, OTOGL, FTH1P9, RP11-443B9.1, KRTAP19-10P, PTCHD4, MKRN5P, RPS27P27, IGFL1P1, HFM1, GGTA1P, FKBP1AP3, RP1-305B16.3, CTB-161M19.1, NIP7P3, RP11-347H15.2, MTND2P30, AC092646.1, KIRREL3, PHEX, CLN8,
ZNF616, BECN1P2, RPL36P20, AC009237.4, AC018892.8, LA16C-306E5.2, RP5-849L7.1, RAD51AP1P1, TMED6, HAP1, AC092835.2, DUX4L9, HMGB1P7, RP11-453D21.1, PRDX2P1, PGCKA1, ZNF804B, RP13-210D15.8, RP11-17P16.2, FSBP, SMURF2, RP11-308D16.1, RP11-12P19.2, RPL23AP33, CTC-543D15.1,
PPP1CB, PRYP5, RP5-994D16.11, SLC7A14, RP11-720N19.1, RP11-373F14.1, SIAH3, AL365202.1, BBIP1, VEZT, RP11-166B14.1, FAM90A12, ZNF239, RP11-73E6.2, RPL21P122, PCDH9, RP11-115A14.1, LRRC19, TPMTP1, PIGR, RP11-9J18.1, CAPSL, NTN5, IGHV3OR16-11, RAB36,
CTD-2193P3.1, CTD-2593A12.3, CTB-55P19.1, ZNF177, OCM2, GS1-114I9.3, BMPR1A, GSTM3P2, STMND1, RP1-19N1.1, RP11-378J18.6, AIFM1P1, SRPX2, GALNT16, ADH4, GLB1L3, MAS1, TPTE2P2, KCTD19, MOGAT3, IL15, TSPYL5, GPLD1, KCNJ5, TCF23,
LYRM2, KLB, IL17RD, HERC2P8, ARHGEF4, GRTP1, RO60, NPFFR1, RP1-296G17.3, RP11-82H13.2, RBFOX3, GGT6, RP11-382D8.5, RAB42, MLF1, MOBP, RP11-52I18.1, TMEM191C, STRA6, MKRN3, ZNF83, FAM3A, HERC2P5, ANO2, AC009784.4,
STAC2, KIF19, RP5-961K14.2, AC016712.1, WBP2NL, RERG, MIR9-1HG, TNIP3, NPTXR, PRR36, SAMD5, ERCC5, FNIP1, CLDN4, BCRP4, ATP5MC1P4, ZNF382, RIMS2, ARHGDIG, RP11-354K4.1, AC009022.1, TTC16, TSLIG3C, CNGB1, CA6,
ONECUT3, ENOX1, TACC2, DFFB, PDP2, AKR1D1, TFAP4, POPDC1, BNIP3P37, ZNF674, BSND, RP11-234A1.1, RP11-455G16.1, NR2E3, RP11-288K12.1, DIRAS3, RP11-15G8.1, CRYBB1, RP11-44F14.1, IGSF1, AL360294.1, FBLIM1, PDXDC2P, TMEM144, AL354828.1,
ASB18, FAT4, RP11-209D20.2, SLC25A34, APOC1P1, KCNE4, SSTR2, MTATP6P19, AC010287.1, PDE4C, AC004074.4, PROM1, TNNT2, TAF4B, UBE3D, MGAT4C, PON2, LRRC43, INGX, RP11-1118M6.2, L3HYPDH, EID2B, MYH7B, OTUD6A, KLK11,
ZNF843, SLC25A42, MORF4L1P7, AC027124.2, DRAXIN, SLC47A1, MEIOC, CELA2A, SYP, OCEL1, RILPL1, RPS11P7, CPT1C, AF228730.13, TMEM78, ASB14, FER1L4, RP11-643G16.4, RP11-113C12.8, RSKR, SLC29A4, ZFYVE9P1, CDON, EEF1A1P8, PRELID3A,
CCDC81, ARL13A, SPATA17, PLPP2, HES2, AC110615.1, COMMD3-BMI1, QRSL1P3, SLC28A2, A1BG, F2RL3, PAEP, GINM1, AC005176.2, SLC51A, HYAL1, LRRC74B, AGMAT, DMBT1L1, OR2T4, TRMT10B, P2RX5-TAX1BP3, RP11-820K3.3, FLT3LG, RP11-484L7.1,
SLC1A6, AC055733.1, FAM153CP, RP11-574F21.3, CH17-262O2.1, CMB9-22P13.1, RGS9, RPL23AP87, ADAM29, ERCC4, KCNK3, LONRF2, LRRC74BNL, MAPK13, TTC22, AL356289.1, WNT9A, ERICH3, LINC03042, KANK4, HAMP, RP4-730K3.3, RPGRIP1, DENND2C, PDLIM3,
DNAL1, RDH13, CFAP74, ARSI, LEP, C16orf89, CIART, C12orf60, NOS2P3, ALOX12P2, EIF3EP2, B3GALT1, FBXL8, CEP126, AC012454.4, ZDHHC8BP, PROSER3, ARHGAP20, PSPN, RP11-169L17.3, MPPED2, TMPRSS4, NACAP6, HNRNPA1P3, MTND2P4

Transcription factor: TCF24 (transcription factor 24)
